Organism: Rattus norvegicus
Source: ChIP-Atlas target genes
Method: ChIP-seq peaks within 5 kb of the transcription start site, averaged over public experiments; at most 1,000 genes are listed

Genes ranked by mean peak score (40):
- Ddr2 (discoidin domain receptor tyrosine kinase 2)
- Wwox (WW domain-containing oxidoreductase)
- Myof (myoferlin)
- Uhrf2 (ubiquitin like with PHD and ring finger domains 2)
- Rhoxf5 (Rhox homeobox family member 5)
- RT1-CE4 (RT1 class I, locus CE4)
- Lgr4 (leucine-rich repeat-containing G protein-coupled receptor 4)
- LOC257642
- Hspa12b (heat shock protein family A (Hsp70) member 12B)
- Shox2 (SHOX homeobox 2)
- Rsrc1 (arginine and serine rich coiled-coil 1)
- RT1-CE16 (RT1 class I, locus CE16)
- RT1-A3 (RT1 class I, locus A3)
- RT1-CE14 (RT1 class I, locus CE14)
- Rn18s (18S ribosomal RNA)
- Tlx2 (T-cell leukemia homeobox 2)
- RT1-CE7 (RT1 class I, locus CE7)
- RT1-CE11 (RT1 class I, locus CE11)
- Mageb4 (MAGE family member B4)
- Tfap2c (transcription factor AP-2 gamma)
- RT1-CE2 (RT1 class I, locus CE2)
- RT1-CE5 (RT1 class I, locus CE5)
- Bmi1 (BMI1 proto-oncogene, polycomb ring finger)
- RT1-A1 (RT1 class Ia, locus A1)
- Nr5a1 (nuclear receptor subfamily 5, group A, member 1)
- Six2 (SIX homeobox 2)
- Sim1 (SIM bHLH transcription factor 1)
- Kmt5b (lysine methyltransferase 5B)
- Foxi3 (forkhead box I3)
- Nkx2-3 (NK2 homeobox 3)
- Nkx6-2 (NK6 homeobox 2)
- Aldh1a2 (aldehyde dehydrogenase 1 family, member A2)
- RT1-CE1 (RT1 class I, locus1)
- RT1-CE12 (RT1 class I, locus CE12)
- Alx3 (ALX homeobox 3)
- Hoxd9 (homeo box D9)
- Dmrt2 (doublesex and mab-3 related transcription factor 2)
- Irx1 (iroquois homeobox 1)
- Pax7 (paired box 7)
- Tcf21 (transcription factor 21)

Factor: Suz12 (SUZ12 polycomb repressive complex 2 subunit)
